Stromal cell, Colon
Homo sapiens, CellMarker 2.0

Cell Ontology: CL:0000499
Papers: Colonic epithelial cell diversity in health and inflammatory bowel disease. Nature 2019 (PMID 30814735) | Intra- and Inter-cellular Rewiring of the Human Colon during Ulcerative Colitis. Cell 2019 (PMID 31348891)
Tissue: Colon
Condition: normal

Marker genes (23):
- ACKR1 (atypical chemokine receptor 1 (Duffy blood group)): reported as DARC; experiment (PMID 31348891)
- ACTA2 (actin alpha 2, smooth muscle): experiment (PMID 31348891)
- BMP4 (bone morphogenetic protein 4): experiment (PMID 31348891)
- CCL11 (C-C motif chemokine ligand 11): experiment (PMID 31348891)
- CD36 (CD36 molecule (CD36 blood group)): experiment (PMID 31348891)
- CD68 (CD68 molecule): experiment (PMID 31348891)
- CDH5 (cadherin 5): experiment (PMID 31348891)
- CHI3L1 (chitinase 3 like 1): experiment (PMID 31348891)
- CLEC9A (C-type lectin domain containing 9A): experiment (PMID 31348891)
- MADCAM1 (mucosal vascular addressin cell adhesion molecule 1): experiment (PMID 31348891)
- PLVAP (plasmalemma vesicle associated protein): experiment (PMID 31348891)
- RBP7 (retinol binding protein 7): experiment (PMID 31348891)
- RGS5 (regulator of G protein signaling 5): experiment (PMID 31348891)
- RSPO3 (R-spondin 3): experiment (PMID 31348891)
- S100B (S100 calcium binding protein B): experiment (PMID 31348891)
- SOX10 (SRY-box transcription factor 10): experiment (PMID 31348891)
- SOX17 (SRY-box transcription factor 17): experiment (PMID 31348891)
- TAGLN (transgelin): experiment (PMID 31348891)
- THY1 (Thy-1 cell surface antigen): reported as CD90; experiment (PMID 30814735)
- VWA1 (von Willebrand factor A domain containing 1): experiment (PMID 31348891)
- WNT2B (Wnt family member 2B): experiment (PMID 31348891)
- WNT5B (Wnt family member 5B): experiment (PMID 31348891)
- XCR1 (X-C motif chemokine receptor 1): experiment (PMID 31348891)
